Organism: Homo sapiens
Source: miEAA, miRBase Seed family mature

microRNAs (3):
hsa-miR-214-3p, hsa-miR-3619-5p, hsa-miR-761

microRNA set: CAGCAGG
